Transcription factor: NR6A1 (nuclear receptor subfamily 6 group A member 1)
Species: Homo sapiens
Database: ChEA3 tissue library, heart
Content: genes co-expressed with the factor in samples of this tissue

Co-expressed genes (300):
TOX3, SYT10, FLRT3, TRIM71, SOFU1, PRDM1, ACVR2B, ZNF280B, RP11-551G24.2, MINAR1, CCKBR, SALL1, CAPN13, HNF1B, FOXA1, ATOH1, RPL17P22, FGD6, SKA1, FKBP1AP2, SMARCC1, STXBP5L, PTPN13, TPM3P9, ST8SIA3,
DGKK, EPHA6, ZNF93, PROKR1, CSNK2A2, RP11-142C4.4, UGT3A2, WDHD1, ZNF280C, LAGE3P1, RAD51AP1, BRCC3P1, GLYATL1P2, TRPM6, CAB39P1, NUCLEOLIN, NASP, SLC10A4, CTAGE14P, SCAF4, PROM1, MTAPP2, CBX5, CTC-260E6.7, AMOT,
CSE1L, KIAA1958, SLC25A39P1, WNK3, CLDN2, GLYATL1P4, GLYATL2, DSCAM, RP11-175P13.3, CPSF3, FZD5, NCAPD2P1, EXPH5, ENO1P2, RP11-65E22.2, NPM1P43, FAM89A, PRIM1, ZNF608, SEPTIN3, AFF2, TPM3P6, RFX6, ERVV-2, DTL,
EXO1, RAB25, RPS3AP34, RFWD3, DEPDC1B, PRRC2C, CEP72, RP11-142C4.5, ZNF730, OVOL2, CRIPTOP7, STOX1, RP11-325L12.5, RRM2, STIL, ANKRD45, ACSBG2, RP11-576C12.1, TET1, CLVS2, NEO1, KIF4A, KIF5C, USP51, ESRP1,
UNC5D, KIF15, HACD3, CCDC34, HASPIN, RPL5, CPAP, RP11-589M4.4, AADAT, PSTPIP2, FANCD2, LSM12P1, OR7E117P, OTX1, TXNP5, MCM8, ZBTB39, SEMA3E, NCAPH, LRIG3, ACRV1, SLC17A8, SENP1, PLPPR5, SALL4,
CASK, CCDC77, POU2F1, KDM6A, MCM10, THAP5P1, ZNF124, KCNK10, VN1R81P, HELLS, OR51Q1, SMC1A, ATP5MFP6, RPL21P121, CDC6, RP11-214K3.5, FIRRM, AIM2, MASTL, NEMP1, APELA, GINS1, LRRN1, CIT, PLPPR1,
GRIN2B, BNIP3P17, DYDC2, ANKRD61, NUP50, RSL24D1P3, WFDC2, FBXO5, ALG8, RP6-149D17.1, ATP6V0A2, ZNF695, KIF24, CBX1, MRPL53P1, STRBP, SLC35B4, EZH2, CTD-2339M3.1, AL121578.5, KIT, BMPER, CHEK1, SIN3A, SPDL1,
RP11-235G24.2, GREB1L, P3H2, LAMA1, RP11-1275J23.3, DDIAS, SGPL1, PPM1H, ZNF571, RP11-598P20.3, FOLR1, RUBCNL, CDCA7, TCF20, ITLN2, PABPC1P1, RP11-62J1.3, LINGO2, NUCLEOLINP1, POLHP1, SPRY4, POLA1, POLD3, AC012501.3, RP11-268I9.1,
PLCH1, TAC3, H2AZ1, BRIP1, PET117, CNOT1, RP11-91J3.1, CHST9, RP11-162A23.5, RP11-333E13.2, VN1R82P, SLC6A16, ZSWIM6, BRWD3, ISL1, BLM, ENPP7P8, RP5-864K19.6, SAP130, AGO1, HNRNPD, SYTL5, MAP3K9, DNA2, ESPL1,
DRC2, SOST, JADE3, RP11-420K14.3, TIAM2, NETO1, KIF23, TTLL4, CECR2, NRP2, PNN, AMER3, RIMKLBP1, RP3-399J4.4, NUP155, REST, ZNF134, HJURP, RP11-777F6.3, HIC2, MSH2, RP11-520B13.8, EPHB2, RNASEH1P1, RP4-800M22.2,
NPM1, RFC3, RP11-624D20.1, MAK, RP11-365D9.1, RP11-420K14.6, PAICS, KDM1A, GPR19, DUSP6, CCNJ, MKI67, KIF18A, RPS6P25, HMGXB4, BTF3L4, RPL6, TIAM1, FANCI, AUNIP, NKAIN1, GRHL2, RP11-627K11.3, SRRM1, LYPD6,
RP11-1396O13.2, NKX2-3, RP11-330L19.2, PRR14L, AC023283.1, PRKD1, CASP2, PRTG, FAM234B, PTCH1, RAB3B, RPS20P21, RP11-746P2.3, RP11-43D4.2, POLE, SINHCAF, CSTF3, CDC25A, ZNF852, ZNF92, PRKDC, VIL1, RNFT2, ST8SIA2, RP11-332O19.2
